# mannose metabolic process

Organism: Danio rerio
Source: Gene Ontology annotations
Aspect: biological process
Evidence codes: IBA biological aspect of ancestor; IEA electronic annotation

The chemical reactions and pathways involving mannose, the aldohexose manno-hexose, the C-2 epimer of glucose. The D-(+)-form is widely distributed in mannans and hemicelluloses and is of major importance in the core oligosaccharide of N-linked oligosaccharides of glycoproteins.

Genes annotated directly (1):
- pmm1 (phosphomannomutase 1): involved in, IBA

Genes annotated directly: involved in, IEA (5):
man2a1 man2a2 man2b1 man2b2 man2c1

Identifier: GO:0006013
Synonyms: mannose metabolism
Parent terms: is a hexose metabolic process
